Organism: Homo sapiens
Source: Harmonizome dataset CCLE Cell Line Gene CNV Profiles
Set type: cell line
Association: gene-cell line associations by copy number variation of gene across cell lines
Measurement: copy number variation by microarray

High copy number (41):
TRIM64, PPP1R12C, FGFR1, NPRL3, SPANXA2-OT1, PSD3, HLA-DRB5, HLA-DRB1, USP17L3, CAPN8, HLA-DRB6, PDE4D, CAPN2, NME7, CES1P1, HBZ, RBM33, CT62, LRRC49, SGCZ, TYW1, FAM66E, RGPD4, SPATA31C1, NOX5,
IMMP2L, VPS13B, USP24, THSD4, GAPT, BSND, MIR4426, TMEM61, PCSK9, PLK2, ITGA6, UGT2B28, HLA-DQA1, DHCR24, LINC00869, H2BC18

Low copy number (215):
HAGH, WASHC4, KCNN2, NIFK-AS1, OR2T10, OR2T11, MBNL1-AS1, CYP2F1, DCAF10, EML4, JMJD1C, TMEM14EP, PSG9, ARL17A, NSFP1, SYNPR, RMND5A, RNF103-CHMP3, DACH2, TCF3, EMB, GSTA1, MBNL1, SEMA6D, CLSTN2,
ONECUT3, FAM131C, ATG10, MBOAT2, ATP8B3, TNFRSF19, PSG4, AXDND1, NCOA7, LOC284344, CLCNKB, COL15A1, LOC100272216, GTF2H2C, GTF2H2C_2, MKRN2OS, TSEN2, MKRN2, SOX5, CASC15, GUSBP3, TPT1, SNORA31, SLC25A30, COG3,
TPT1-AS1, DCT, GRIP1, TBX22, SIAH3, TGDS, CBY2, SUCLA2, MIR18A, MIR19B1, MIR17HG, MIR92A1, MIR17, MIR19A, MIR20A, DAB1, NUDT15, MED4, MED4-AS1, SOX21, GPR180, RAP2A, GPC6-AS2, LINC00563, ZC3H13,
CPB2, CPB2-AS1, RUBCNL, ERICH6B, IPO5, MIR2681, DNAJC3, TGIF2LY, ERCC5, BIVM-ERCC5, MIR548AS, LINC00379, ERC2, LINC00410, METTL21C, TEX30, OXGR1, LINC00359, LRTM3, GPC5-AS1, ITM2B, MYT1L, METTL21EP, HSF2BP, MYCBP2-AS1,
SLITRK6, LOC100506085, NDFIP2-AS1, LINC00433, ACOD1, SLITRK5, MIR4500, MIR4705, TPP2, LINC00460, BIVM, POGLUT2, MBNL2, POU4F1, RBM26, RBM26-AS1, LCP1, FBXL3, BTF3P11, ING1, LIG4, PCCA-AS1, LINC00351, IRS2, DZIP1,
MYO16-AS1, NDFIP2, SLC10A2, ARGLU1-DT, PPARG, FGF14-AS2, MIR622, NAXD, MIR3665, LINC00331, OBI1, CLN5, RNU6-66P, KCTD12, TMTC4, TNFSF13B, MIR4500HG, LINC00353, HNRNPA1L2, SUGT1, ABHD13, PRECSIT, ANKRD10, RNF113B, FKSG29,
MIR623, EFNB2, ARGLU1, LINC00443, ESD, CYSLTR2, SRGAP2B, MIR4306, FGF14-IT1, UGGT2, CARS2, COL4A2-AS1, SLAIN1, SCEL, LMO7DN, SLITRK1, MIR759, CNMD, PCDH8, LINC00446, UBAC2-AS1, TEX29, RNU6-69P, MIR3170, ALG11,
UTP14C, MRPS31P5, NEK3, NEK5, CCDC70, EYA2, ZIC5, ZIC2, THSD1, UCHL3, COMMD6, VPS36, CKAP2, DHRS12, MIR4703, RNASEH2B-AS1, DLEU7-AS1, SLC15A1, PCDH17, LINC00559, RB1-DT, RAF1, LINC00462, MICU3, GPR183,
GPR18, OLFM4, HTR2A, WDFY2, SOX1, RNASEH2B, MYCBP2, GNG7, UBAC2, TM9SF2, DIAPH3-AS2, ATP7B, LRCH1, LINC00347, LINC00381

Set: IM95
cell line derived from stomach (Cancer Cell Line Encyclopedia)
